Organism: Homo sapiens
Source: Harmonizome dataset PFOCR Pathway Figure Associations 2024
Set type: pathway
Association: protein-pathway associations extracted from figures in published literature
Measurement: association by literature curation

Genes (7):
CYP27A1 ABCB11 CYP7B1 CYP7A1 MAFG CYP8B1 NRF1

Set: PMC11083431__F6
Possible gene expression changes from enhanced NRF2 signaling and depleted NOTCH signaling in the bile acid synthetic pathway from cholesterol in Keap1F/F::RbpjF/F::AlbCre liver at 3 W of age (Pathway Figure Optical Character Recognition, )
Study: PMC11083431
Link: https://pfocr.wikipathways.org/figures/PMC11083431__F6.html
